negative regulation of anoikis
Mus musculus, Gene Ontology annotations

Any process that stops, prevents or reduces the frequency, rate or extent of anoikis.

Identifier: GO:2000811
Synonyms: negative regulation of detachment induced cell death; negative regulation of suspension induced apoptosis
Parent terms: is a negative regulation of apoptotic process; is a regulation of anoikis
Regulates: negatively regulates anoikis
Aspect: biological process
Evidence codes: IBA biological aspect of ancestor; IDA direct assay; IEA electronic annotation; IMP mutant phenotype; ISO sequence orthology

Genes annotated directly (3):
- Cav1 (caveolin 1, caveolae protein): involved in, IMP PMID:22277751; IEA; ISO
- Ntrk2 (neurotrophic tyrosine kinase, receptor, type 2): involved in, IDA PMID:15329723
- Ptrh2 (peptidyl-tRNA hydrolase 2): involved in, IBA; IEA; ISO

Genes annotated directly: involved in, IEA; ISO (8):
- Bcl2 (B cell leukemia/lymphoma 2)
- Itga5 (integrin alpha 5 (fibronectin receptor alpha))
- Itgb1 (integrin beta 1 (fibronectin receptor beta))
- Mcl1 (myeloid cell leukemia sequence 1)
- Notch1 (notch 1)
- Pik3ca (phosphatidylinositol-4,5-bisphosphate 3-kinase catalytic subunit alpha)
- Snai2 (snail family zinc finger 2)
- Src (src proto-oncogene, non-receptor tyrosine kinase)

Genes annotated directly: involved in, ISO (4):
Bcl2l1, Pdk4, Ptk2, Tle1
